# OBSCN

Organism: Homo sapiens
Source: Harmonizome dataset Pathway Commons Protein-Protein Interactions
Set type: interacting protein
Association: protein-protein associations from low-throughput or high-throughput protein-protein interaction data
Measurement: association by data aggregation

obscurin, cytoskeletal calmodulin and titin-interacting RhoGEF. The obscurin gene spans more than 150 kb, contains over 80 exons and encodes a protein of approximately 720 kDa. The encoded protein contains 68 Ig domains, 2 fibronectin domains, 1 calcium/calmodulin-binding domain, 1 RhoGEF domain with an associated PH domain, and 2 serine-threonine kinase domains. This protein belongs to the family of giant sacromeric signaling proteins that includes titin and nebulin, and may have a role in the organization of myofibrils during assembly and may mediate interactions between the sarcoplasmic reticulum and myofibrils. Alternatively spliced transcript variants encoding different isoforms have been identified. [provided by RefSeq, Jul 2008] (NCBI Entrez Gene Database, 84033)

Genes (338):
SLC25A10, DPM1, PALD1, SUCLG2, FANCM, SGO2, TUFM, H1-1, ACTC1, RAC1, PRKAR1B, RPS27L, DIRAS2, HNRNPC, NRDC, RPP30, TXN, BAHCC1, ARG1, UBTF, PITX2, IGF2BP2, DYNLRB1, RBFA, LBX2,
CKAP4, DNAJB5, PDLIM4, ABRA, GABRR1, H2AC4, RPL26L1, KIF20B, TTN, CAVIN3, RAG1, FOSL2, ZNF586, RHOBTB1, ZNF703, RHOT2, SETX, KARS1, PHF20, EXOSC1, MED12L, FZR1, ANK2, NPR1, GSK3B,
USP48, PLOD2, PSMD2, ITGAL, AHNAK, NPC1L1, ABCA1, CDV3, ATP6V1D, IMMT, USP36, NUP98, PDHA2, CNOT4, MYC, TDG, RAC3, TRABD2A, TNS2, POLR3A, CFL1, CSF1, AIFM2, DACT1, XKRX,
RUNX1, ETV3, SMC6, ZNF740, CFAP91, TNPO1, SEC11C, OPHN1, ZZEF1, TNFRSF18, PRRC2A, CALCOCO2, RAB11FIP5, RPRD2, PTBP1, RRM1, MCF2L2, NCOR1, AP4B1, C4A, SNRPD2, RBM39, RALGAPA1, HSD17B4, HADHB,
SMYD4, CTBP1, EPC1, SDHA, PREX2, TRAK1, POP4, ALPK3, MUC5AC, KIAA0319, TUBA4A, H2AZ1, ELFN1, H3-3A, PHF6, CSMD2, RPS2, RHOB, ACACA, HOXA10, ANK1, CPSF2, FERMT3, RFX7, RBM10,
PRR11, MAX, MRGBP, QPCTL, ABCA9, MYO18A, DHX58, ADNP, MAP3K5, ARID5B, YAF2, OTUD4, MYO1D, ZNF541, RBFOX2, TRPM1, LUZP1, LGALS1, DIP2B, ABCB1, MRPL14, RUNX2, SMTN, CALD1, RPS16,
FN1, SQOR, BUB1, LCN12, AJAP1, TRAP1, LOX, NAV3, HIRA, JUN, SYNE1, ZNF106, CNTN5, MIDEAS, FOXC2, SNX19, TRRAP, CHAF1B, RHOQ, PFDN2, HK1, SHANK2, RIMS2, ZNF354B, DUSP15,
SBNO2, ATP5PO, SIPA1L3, DNAH8, TENM2, MCM4, CNOT11, CDC26, TPH1, AHNAK2, MPG, PSMC1, DNAJB12, ARID4B, FLNA, H2BC14, XYLT1, NPTX2, CLSTN1, SNRPF, TNR, MTRF1, ADAMTS20, GFPT1, ARFGAP1,
EHHADH, CENPV, TUBB6, CDC42, PLA2G4A, SHE, RRP1B, ZC3H18, BPTF, MAST4, PSMA3, TMPRSS11A, HSPB1, KCTD6, GTF3C4, AGPAT1, MIB1, MAGI1, CTR9, ZBTB18, SUCLG1, POLG, AGK, DYNC1LI1, RHOD,
ST6GALNAC6, KLF10, ZBTB40, PPA2, FASTKD1, PML, KANK2, EP400, GEMIN5, SERPINH1, ERBIN, INSM1, SMARCA5, DENND3, MRTFA, HCFC2, DDX24, CCM2L, ACACB, TAF2, TBL2, SACS, KCNG3, LRP1B, RAC2,
CYP2U1, PDS5B, BRWD1, TPP1, PPIP5K2, MATN4, ETV6, WDFY3, CDC42EP1, UBA1, RAD50, FAM117B, KMT2A, NOMO2, IL16, DENND6B, CEP170, SPATA31H1, MAGEB10, MAP3K1, PCBP2, MCTP2, RHOV, ZFHX3, NAIP,
RHOT1, RHOH, CDK5RAP2, MYH2, SDF4, BRD10, FRMPD4, ATP5F1C, UQCRFS1, RHOC, CLEC11A, RHOJ, SUMO1, MAP1A, DDX51, TMEM131L, DDX47, MAP3K7, BICRA, FZD10, CROCC, CALM1, RPS21, ERP44, GPR158,
IL1B, MFHAS1, LIMS1, FAF2, KALRN, PPP2R3B, NFIL3, RHOU, SAMD9L, USP10, TEX2, PRG4, HOXB5, PKM, MAP7D1, UBA52, WIPF1, ATM, CBFB, FRMD6, ZC3H7B, RHOG, RHOA, PGD, TUBB3,
RHOBTB2, CEP55, SH3RF1, CACNA1G, PADI2, LGALS7B, KIF12, CYBA, RHOF, NCOR2, MUC3A, ANLN, PLEKHH1

Link: http://www.ncbi.nlm.nih.gov/gene/84033
